GO term: mitochondrial FAD transmembrane transport
Species: Rattus norvegicus
Database: Gene Ontology annotations
Description: The process in which FAD is transported across a mitochondrial membrane, into or out of the mitochondrion.
Identifier: GO:1990548
Parent terms: is a FAD transmembrane transport
Aspect: biological process
Evidence codes: IEA electronic annotation; ISO sequence orthology

Genes annotated directly (1):
- Slc25a32 (solute carrier family 25 member 32): involved in, IEA; ISO
